# TFE3 (transcription factor binding to IGHM enhancer 3)

Organism: Homo sapiens
Source: ChEA3 tissue library, other lower GI
Content: genes co-expressed with the factor in samples of this tissue

Co-expressed genes (300):
PIP5K1C, MEF2D, RAB7A, BCL9L, GNA12, ABL1, COL6A1, MMP14, CTIF, SLC12A4, MMP2, SH2B2, LAMP1, SHC1, ZMIZ1, TRIM8, CRTAP, ZYX, ULK1, SZRD1, PLXNA1, ZBTB4, SLC35B2, TGFB1, PPP1R18,
COLGALT1, TPD52L2, NCOR2, FKBP10, ATP8B2, PXDN, SEC61A1, CIZ1, FADS2, ARHGEF17, UBAP1, SLC1A5, NDST1, SH3PXD2A, SLC9A1, ARHGAP23, KCTD10, LDB1, ADGRA2, DVL3, CNTNAP1, SQSTM1, STK40, FBLN5, TSSK5P,
TEX261, EPAS1, SNX33, IGFBP4, COTL1, ECE1, TIMP2, ATN1, LRP1, CLPTM1, CNOT12, GANAB, ANKRD52, MFAP4, PBXIP1, CACNA1H, RASA3, MAP4, TRAM2, MRC2, RHOA, CAVIN1, ACLY, SRPRA, QSOX1,
FAM219A, MLLT1, MXRA7, SH3PXD2B, COL6A2, AP2M1, ABHD4, RP11-45M22.4, MTSS2, PLPPR2, GORASP2, PDGFRB, TEAD3, EHD2, TGFBI, ZC3H7B, UBE2Z, UBAP2L, MYH9, LOXL2, ERGIC1, QRICH1, GJD3, HCFC1, MEGF8,
ATF4, PFN1, MXRA8, FBXO10, RAB35, AC000078.5, COL5A1, AGPAT1, AFAP1, SEC16A, TPP1, POFUT2, DAG1, PSAP, ADAMTS2, TEKTIP1, EPHB4, AARS1, AC009336.19, PHF1, SELENON, MAN2B1, CUX1, GPSM1, MARS1,
POLR2A, TMEM214, ZFAND3, ALKBH5, PLBD2, IP6K1, SSC5D, PRRC2A, RAI1, ARF3, ZDHHC8, CYP2F2P, RUSF1, THBS2, DKK3, ABCA2, TXLNA, PLXNB2, RUSC2, MAP7D1, MAU2, HS3ST3A1, KLHL29, ZNF777, WWC3,
DOCK6, TBC1D20, ARHGEF2, WIZ, LDLR, SF3A1, PTGFRN, HSPB6, TTYH3, COL4A2, RCN3, TNS1, PTPRS, CTTN, TLR9, NCSTN, DBN1, GNB1, VAX2, ANGPTL2, ST6GALNAC4P1, SUPT6H, KIRREL1, RNF4, CIC,
ZDHHC7, AXL, CLIP2, TM9SF4, AEBP1, MAFG, EEIG1, SCAP, SLC16A2, MEIS3P2, EVC, SLC41A1, HCN2, COPG1, SERPINH1, FYCO1, LITAF, FHL2, SRCAP, KANK2, NLGN2, RIPPLY1, VCL, TSC22D4, CRTC3,
CH17-431G21.1, DVL2, ADD1, PKD1, CTSB, TMEM43, DPY19L2P5, MRTFA, HTRA1, CYB5R3, PCDHGB7, CLSTN1, LASP1, MYO9B, CTSD, CITED2, IDUA, MTCH1, PCNX3, PRNP, STXBP1, ITGB5, MSN, UBE2R2, ZNF646,
SPARC, SDF4, RAB11FIP5, NID2, TMEM184B, NFE2L1, CHTF8, HSD17B1P1, ATXN2L, EVI5L, GAA, GLI2, CDC25B, SKI, VOPP1, TBC1D2B, WDR1, TP53I11, TRAF7, ACTN1, MAP1LC3B, KCTD5, C6orf89, TGM2, SBF1,
ACTG1, FASN, PCOLCE, ADAM33, POM121, C14orf132, PCDHGA12, VASN, RAPGEF1, NBL1, GPNMB, CALCOCO1, PI4K2A, SDC3, GRINA, EHD3, KDM6B, PLAT, RP11-730A19.9, RIC8A, MAPKAPK2, SPOCK1, SLC39A13, NID1, TOM1L2,
FBXL7, PTTG1IP, PKM, RRAGA, ATOSB, RAVER1, TSKU, DAZAP2, CD99L2, STRN4, PIEZO1, GDF1, CASC3, CRTC2, HTR6, ABCC1, PLXND1, ZNF384, FSCN1, LTBP2, GAB2, ISCU, GBF1, PACS1, MYADM
